# Moyamoya disease

Organism: Homo sapiens
Source: DISEASES (Jensen lab), knowledge channel; confidence from 1 to 5

A cerebral arterial disease characterized by constriction of certain arteries at the base of the brain. Blood flow is blocked by the constriction and also by blood clots.

Genes annotated directly (1):
- RNF213 (ring finger protein 213): confidence 5, MedlinePlus

Identifier: DOID:13099
Synonyms: cerebrovascular Moyamoya disease; classic Moyamoya disease; Moya Moya disease; Moyamoya syndrome; MYMY; progressive intracranial arterial occlusion
Parent terms: is a carotid artery disease; is a cerebral arterial disease; is a Arterial Occlusive Diseases
